Organism: Mus musculus
Source: Gene Ontology annotations
Aspect: biological process
Evidence codes: IEA electronic annotation; IMP mutant phenotype

Genes annotated directly (3):
- Cited2 (Cbp/p300-interacting transactivator, with Glu/Asp-rich carboxy-terminal domain, 2): acts upstream of or within, IMP PMID:11694877
- Plxna1 (plexin A1): involved in, IEA
- Plxna4 (plexin A4): acts upstream of or within, IMP PMID:15814794

Further genes annotated to more specific terms (28):
Nrp1, Tifab, Sema3a, Ephb1, Hoxa3, Ephb2, Hoxd3, Sema3f, Atp8b1, Nrp2, Gli3, Pax2, Phox2a, Hoxa1, Neurog1, Kcna2, Egr2, Tbx1, Adarb1, Chrnb2, Plxna3, Tfap2a, Six1, Hoxb3, Hoxb2,
Mafb, Dmd, Hoxb1

GO term: cranial nerve morphogenesis
The process in which the anatomical structure of the cranial nerves are generated and organized. The cranial nerves are composed of twelve pairs of nerves that emanate from the nervous tissue of the hindbrain. These nerves are sensory, motor, or mixed in nature, and provide the motor and general sensory innervation of the head, neck and viscera. They mediate vision, hearing, olfaction and taste and carry the parasympathetic innervation of the autonomic ganglia that control visceral functions.
Identifier: GO:0021602
Parent terms: is a anatomical structure morphogenesis; part of cranial nerve development
Child terms with annotated genes: abducens nerve morphogenesis (2); cranial nerve formation (10); cranial nerve structural organization (13); facial nerve morphogenesis (12); glossopharyngeal nerve morphogenesis (4); hypoglossal nerve morphogenesis (1); oculomotor nerve morphogenesis (2); olfactory nerve morphogenesis (3); optic nerve morphogenesis (6); trigeminal nerve morphogenesis (5); trochlear nerve morphogenesis (1); vagus nerve morphogenesis (2); vestibulocochlear nerve morphogenesis (6)
